plasma membrane bounded cell projection organization
Canis lupus familiaris, Gene Ontology annotations

A process that is carried out at the cellular level which results in the assembly, arrangement of constituent parts, or disassembly of a plasma membrane bounded prolongation or process extending from a cell, e.g. a cilium or axon.

Identifier: GO:0120036
Parent terms: is a cell projection organization
Child terms with annotated genes: neuron projection development (362); pseudopodium organization (2); ruffle organization (8); microvillus organization (3); cilium organization (297); lamellipodium organization (21); neuron projection organization (20); plasma membrane bounded cell projection assembly (311)
Aspect: biological process
Further genes annotated only to more specific terms: 698
Evidence codes: IEA electronic annotation

Genes annotated directly (3):
- MICALL1 (MICAL like 1): involved in, IEA
- ATXN10 (ataxin 10): involved in, IEA
- CELSR2 (cadherin EGF LAG seven-pass G-type receptor 2): involved in, IEA
